Organism: Mus musculus
Source: Gene Ontology annotations
Aspect: molecular function
Evidence codes: IBA biological aspect of ancestor; IDA direct assay; IEA electronic annotation; ISO sequence orthology

Genes annotated directly (2):
- Trmt9b (tRNA methyltransferase 9B): enables, IBA
- Alkbh8 (alkB homolog 8, tRNA methyltransferase): enables, IDA PMID:20583019; IEA; IBA; ISO

GO term: tRNA (5-carboxymethyluridine(34)-5-O)-methyltransferase activity
Catalysis of the reaction: 5-(carboxymethyl)uridine34 in tRNA + S-adenosyl-L-methionine = 5-(2-methoxy-2-oxoethyl)uridine34 in tRNA + S-adenosyl-L-homocysteine. The methylation occurs on the modified base.
Identifier: GO:0106335
Parent terms: is a tRNA (uridine) methyltransferase activity
